regulation of axon guidance (GO:1902667)
Homo sapiens, miEAA, GO Annotations indirect mature

microRNAs (131):
- hsa-miR-345-3p
- hsa-miR-6727-3p
- hsa-miR-1244
- hsa-miR-3529-3p
- hsa-miR-7151-5p
- hsa-miR-126-5p
- hsa-miR-186-5p
- hsa-miR-6876-5p
- hsa-miR-1251-5p
- hsa-miR-4709-5p
- hsa-miR-493-3p
- hsa-miR-3187-5p
- hsa-miR-4722-3p
- hsa-miR-6835-3p
- hsa-miR-921
- hsa-miR-208a-3p
- hsa-miR-3148
- hsa-miR-7159-5p
- hsa-miR-374c-5p
- hsa-miR-500b-3p
- hsa-miR-548n
- hsa-miR-5692b
- hsa-miR-3164
- hsa-miR-365b-3p
- hsa-miR-376c-3p
- hsa-miR-331-3p
- hsa-miR-505-3p
- hsa-miR-5591-3p
- hsa-miR-19a-3p
- hsa-miR-548k
- hsa-miR-7853-5p
- hsa-miR-3065-5p
- hsa-miR-617
- hsa-miR-4742-3p
- hsa-miR-4510
- hsa-miR-4779
- hsa-miR-3942-3p
- hsa-miR-374a-5p
- hsa-miR-4272
- hsa-miR-149-3p
- hsa-miR-196a-5p
- hsa-miR-4474-3p
- hsa-miR-4755-5p
- hsa-miR-4659a-3p
- hsa-miR-148a-3p
- hsa-miR-766-5p
- hsa-miR-6505-3p
- hsa-miR-4700-3p
- hsa-miR-4795-3p
- hsa-miR-6809-3p
- hsa-miR-6883-5p
- hsa-miR-584-3p
- hsa-miR-149-5p
- hsa-miR-1298-3p
- hsa-miR-499a-5p
- hsa-miR-21-5p
- hsa-miR-4282
- hsa-miR-4277
- hsa-miR-10b-3p
- hsa-miR-4476
- hsa-miR-548c-3p
- hsa-miR-3658
- hsa-miR-6129
- hsa-miR-7113-3p
- hsa-miR-767-3p
- hsa-miR-421
- hsa-miR-8054
- hsa-miR-487a-3p
- hsa-miR-496
- hsa-miR-139-5p
- hsa-miR-606
- hsa-miR-208b-3p
- hsa-miR-4533
- hsa-miR-1249-5p
- hsa-miR-218-5p
- hsa-miR-4715-3p
- hsa-miR-7111-5p
- hsa-miR-5006-3p
- hsa-miR-6133
- hsa-miR-369-3p
- hsa-miR-3606-5p
- hsa-miR-4728-5p
- hsa-miR-517-5p
- hsa-miR-6860
- hsa-miR-576-3p
- hsa-miR-301a-3p
- hsa-miR-5189-5p
- hsa-miR-3119
- hsa-miR-6797-5p
- hsa-miR-6891-5p
- hsa-miR-134-3p
- hsa-miR-6127
- hsa-miR-19b-3p
- hsa-miR-6515-3p
- hsa-miR-1285-3p
- hsa-miR-7114-5p
- hsa-miR-5697
- hsa-miR-612
- hsa-miR-548av-5p
- hsa-miR-6820-3p
- hsa-miR-374b-5p
- hsa-miR-4486
- hsa-miR-3159
- hsa-miR-4753-3p
- hsa-miR-378g
- hsa-miR-660-5p
- hsa-miR-6875-3p
- hsa-miR-6081
- hsa-miR-8485
- hsa-miR-183-5p
- hsa-miR-6785-5p
- hsa-miR-1236-3p
- hsa-miR-5692c
- hsa-miR-655-3p
- hsa-miR-377-3p
- hsa-miR-223-3p
- hsa-miR-15b-5p
- hsa-miR-3173-3p
- hsa-miR-17-5p
- hsa-miR-6828-3p
- hsa-miR-627-3p
- hsa-miR-4446-5p
- hsa-miR-5582-3p
- hsa-miR-4422
- hsa-miR-6130
- hsa-miR-6083
- hsa-miR-551b-5p
- hsa-miR-4725-5p
- hsa-miR-92a-3p
- hsa-miR-4659b-3p
- hsa-miR-365a-3p
